Organism: Homo sapiens
Source: ChEA3 tissue library, ovary
Content: genes co-expressed with the factor in samples of this tissue

Co-expressed genes (300):
STAG3L3, RP11-12A20.6, KDM6B, ADAM33, PVRIG2P, TANGO2, POLR2A, PIGL, SYTL1, PCDH1, NHSL2, ANKRD19P, HLA-F, PLXNB2, COL16A1, TRAPPC9, ZFP41, STK11, FUZ, AC011530.4, SNED1, MYO15B, KMT2D, NKD1, RAB17,
ZNF512B, PRMT2IP, NOL4L, RBM38, RP11-588L15.1, KMT2B, URAHP, MAPKBP1, IRF4, KLF13, MAU2, ICAM2, SETD1B, PPL, ATP7B, LEMD2, CYBC1, ADAMTS2, RAI1, RABEP2, TMC8, OBSCN, PACS2, CDC42BPG, PCDHGA8,
UBAP2L, ADAMTS14, SLC35E2A, AP000347.2, SLC52A1, AC003002.4, USP21, RP11-384K6.6, ARHGEF34P, LYPLA2P3, HHIPL1, ZXDC, MTND3P12, VEGFB, SRMP2, D2HGDH, DYNC1I2P1, RP11-810F22.1, RP11-478C6.2, UBE2L2, CTD-2583A14.10, RP11-260A9.1, TNS2, TBC1D22A, RP11-1H15.1,
CTD-2555K7.3, MTND6P32, RP11-108M12.2, HDAC5, RAC1P5, AJ239321.3, PHF2, RP11-109M19.4, RAPGEF1, ALG1L12P, HIGD1AP9, RNPEPL1, PALD1, RP11-707O23.5, RP11-288H12.3, CHRM4, FAM53B, AC093166.3, RP11-525E9.1, TSPAN9, MTCL2, RP11-39E3.5, RP11-301M17.1, TMC5, PLXNB1,
ATP5F1AP4, STAB1, CDK18, GRK2, ADAM20P1, TRBV24-1, SART1, CTC-512J12.7, RP13-580B18.2, MYBPC2, TCF7, TDRD12, LRP1, OR7E13P, BRD1, RNF44, ALS2CL, ZNF541, ADAMTSL2, AC133965.1, ZNF589, ATP2A3, NSUN5P1, TRAV24, AEBP1,
ZBTB45, DAB2IP, TNK2, AC019185.2, MN1, CYP4F62P, KRT8P50, TMEM127, CLK2, FAM193B, PASK, ANO9, DCAF5, MYO9B, FAM185A, RP11-341D18.6, GABRE, HDAC4, RP11-758M4.3, TLE5, KLHL26, RP11-397P13.6, FCGR2A, PIN4P1, RTEL1,
PEX16, ARHGAP4, SPDYE21, NOTCH1, NCOR2, PNMA3, OR7A19P, ZZEF1, DNAJC5, CD22, NPEPL1, KLHL32, FOXK1, KIF28P, ITPK1, MYF6, USP9YP3, CORO1A, NLRC5, GCNT7, HRNR, SRCAP, PCNX3, CUL7, CLPTM1,
H3P26, AC016739.2, CLEC16A, RGL4, LIMS2, EHMT1, RP11-157K17.5, CARD11, SPTBN2, EP400, KCTD7, NEURL4, H2BP1, TYMP, PLEKHM2, TIGD5, TOP3B, LRP5, ZBTB9, TRBV16, KRT8P46, ACP5, NAGK, TPCN2, UBAP1L,
ADCY7, CIMAP1A, MEF2D, MPPED2, ZNF469, MLYCD, KDM4B, XXBAC-B562F10.11, RP11-259P15.4, FFAR1, RP11-752P2.1, TRBV5-7, ITGA2B, AARS2, SEPTIN1, COL5A3, ENTREP2, HCFC1, RP11-974F13.5, PHLDB1, ZNF710, ZDHHC8, MYO1G, TESK1, VWF,
PLXNA1, RP1-102G20.2, DLEU7, CSPG4P13, MEGF6, ULK1, ANAPC2, PLAGL1, ITPR3, ZC3H4, ADGRA2, C3orf49, DTX2P1, RPL31P20, ZNF75A, IGKV1OR9-2, ACAP3, UBE2O, ABTB1, LZTR1, KDM2A, SH3TC1, PRPF40B, CSPG4P11, RP11-565P22.6,
ADAMTS10, BANP, PPM1AP1, MICAL1, MIB2, EVC, HBA1, PRSS27, CRB2, PARP10, ARID1A, TECPR1, ZNF862, IGSF9, FBXL14, RP11-712B9.6, OGFR, SLC13A4, FAM180B, RRP7BP, TMEM63A, ANKRD52, TBC1D17, CPEB4, AHDC1,
RHEBP1, TRBV15, SPON2, MUM1, WDFY4, AZU1, EIF4BP7, IFT43, ZNF592, B4GALT7, TBC1D10C, DOCK6, AP000889.1, FBLN2, SCAND3, SIPA1, SHANK3, HSPA1B, ABCA2, MTERF4, HMGXB4, APELA, MRNIP, PDLIM2, MNT

Transcription factor: MECP2 (methyl-CpG binding protein 2)
